Redundant skin
Homo sapiens, Enrichr library DisGeNET

Set type: genes associated with a disease
Resource: https://www.disgenet.org

Genes (35):
- GORAB (golgin, RAB6 interacting)
- HPGD (15-hydroxyprostaglandin dehydrogenase)
- TRPS1 (transcriptional repressor GATA binding 1)
- TWIST2 (twist family bHLH transcription factor 2)
- EXT1 (exostosin glycosyltransferase 1)
- GGCX (gamma-glutamyl carboxylase)
- FGFR3 (fibroblast growth factor receptor 3)
- RPS6KA3 (ribosomal protein S6 kinase A3)
- BAZ1B (bromodomain adjacent to zinc finger domain 1B)
- ALDH18A1 (aldehyde dehydrogenase 18 family member A1)
- FBLN5 (fibulin 5)
- EED (embryonic ectoderm development)
- GPX4 (glutathione peroxidase 4)
- LIMK1 (LIM domain kinase 1)
- ATP7A (ATPase copper transporting alpha)
- PTDSS1 (phosphatidylserine synthase 1)
- FGF20 (fibroblast growth factor 20)
- EFEMP2 (EGF-like fibulin extracellular matrix protein 2)
- HRAS (HRas proto-oncogene, GTPase)
- NSD1 (nuclear receptor binding SET domain protein 1)
- CLIP2 (CAP-Gly domain containing linker protein 2)
- SUZ12 (SUZ12 polycomb repressive complex 2 subunit)
- CD96 (CD96 molecule)
- NAA10 (N-alpha-acetyltransferase 10, NatA catalytic subunit)
- TBL2 (transducin beta like 2)
- SLC25A24 (solute carrier family 25 member 24)
- ELN (elastin)
- GTF2I (general transcription factor IIi)
- RIN2 (Ras and Rab interactor 2)
- ADAMTS2 (ADAM metallopeptidase with thrombospondin type 1 motif 2)
- ATP6V0A2 (ATPase H+ transporting V0 subunit a2)
- EZH2 (enhancer of zeste 2 polycomb repressive complex 2 subunit)
- PYCR1 (pyrroline-5-carboxylate reductase 1)
- RFC2 (replication factor C subunit 2)
- GTF2IRD1 (GTF2I repeat domain containing 1)
